microRNA set: G beta:gamma signalling through CDC42
Species: Homo sapiens
Database: miEAA, miRPathDB Reactome mature

microRNAs (5):
hsa-miR-224-5p, hsa-miR-8080, hsa-miR-3914, hsa-miR-1287-5p, hsa-miR-6816-3p
